Organism: Drosophila melanogaster
Source: Gene Ontology annotations
Aspect: biological process
Evidence codes: IBA biological aspect of ancestor; IDA direct assay

Genes annotated directly (2):
- Sfxn1-3 (Sideroflexin 1/3): involved in, IDA PMID:30442778; IBA
- Sfxn2 (Sideroflexin 2): involved in, IDA PMID:30442778; IBA

GO term: serine import into mitochondrion
The process in which serine is transported from the cytosol into the mitochondrial matrix.
Identifier: GO:0140300
Parent terms: is a amino acid transmembrane transport; is a serine transport; is a import into the mitochondrion; is a carboxylic acid transmembrane transport
